Organism: Rattus norvegicus
Source: Rat Genome Database disease ontology annotations
Evidence codes: ISO sequence orthology

Genes annotated directly (2):
- Slc52a3 (solute carrier family 52 member 3): ISO from CTD; ISO from ClinVar PMID:20206331
- Slc52a2 (solute carrier family 52 member 2): ISO from CTD; ISO from ClinVar PMID:24253200

Further genes annotated to more specific terms (1):
Pex6

Disease: Brown-Vialetto-Van Laere syndrome
A syndrome that is characterized by sensorineural hearing loss and a variety of cranial nerve palsies, usually involving the motor components of the seventh and ninth to twelfth cranial nerves.
Identifier: DOID:0050694
Synonyms: pontobulbar palsy and neurosensory deafness; pontobulbar palsy with deafness; progressive bulbar palsy with sensorineural deafness
Parent terms: is a sensorineural hearing loss; is a syndrome; is a progressive bulbar palsy
Child terms with annotated genes: Brown-Vialetto-Van Laere syndrome 1 (2); Brown-Vialetto-Van Laere syndrome 2 (2)
